Organism: Homo sapiens
Source: miEAA, NPInter mature

microRNAs (1):
- hsa-miR-193b-3p

microRNA set: GLTSCR1
